# embryo sac development

Organism: Arabidopsis thaliana
Source: Gene Ontology annotations
Aspect: biological process
Evidence codes: IBA biological aspect of ancestor; IEA electronic annotation; IGI genetic interaction; IMP mutant phenotype

The process whose specific outcome is the progression of the embryo sac over time, from its formation to the mature structure. The process begins with the meiosis of the megasporocyte to form four haploid megaspores. Three of the megaspores disintegrate, and the fourth undergoes mitosis giving rise to a binucleate syncytial embryo sac. The two haploid nuclei migrate to the opposite poles of the embryo sac and then undergo two rounds of mitosis generating four haploid nuclei at each pole. One nucleus from each set of four migrates to the center of the cell. Cellularization occurs, resulting in an eight-nucleate seven-celled structure. This structure contains two synergid cells and an egg cell at the micropylar end, and three antipodal cells at the other end. A binucleate endosperm mother cell is formed at the center. The two polar nuclei fuse resulting in a mononucleate diploid endosperm mother cell. The three antipodal cells degenerate.

Genes annotated directly (78):
- AGL23 (AGAMOUS-like 23): acts upstream of or within, IMP PMID:18346189
- AHP1 (histidine-containing phosphotransmitter 1): acts upstream of or within, IGI with AHP5, AHP4, AHP2, AHP3 PMID:20363773
- ANK6 (Ankyrin repeat family protein): acts upstream of or within, IMP PMID:21123745
- AT1G15330 (Cystathionine beta-synthase (CBS) protein): involved in, IMP PMID:21533063
- AT1G31660 (bystin-like protein): acts upstream of or within, IMP PMID:23382868
- AT1G67120 (midasin-like protein): acts upstream of or within, IMP PMID:23572950 | involved in, IMP PMID:23572950
- AT3G11964 (RIBOSOMAL RNA PROCESSING 5): acts upstream of or within, IMP PMID:23382868
- AT3G23940 (dehydratase family): acts upstream of or within, IMP PMID:25399005
- AT5G41190 (RNA-binding NOB1-like protein): acts upstream of or within, IMP PMID:23382868
- AT5G52820 (WD-40 repeat family protein / notchless protein): acts upstream of or within, IMP PMID:23572950
- ATMND1 (Mnd1 family protein): acts upstream of or within, IMP PMID:16442857
- BIN2 (Protein kinase superfamily protein): involved in, IMP PMID:36648110
- BRCA2(IV) (BREAST CANCER 2 like 2A): acts upstream of or within, IMP PMID:15634699
- BT1 (BTB and TAZ domain protein 1): acts upstream of or within, IGI with BT3, BT2, BT5, BT4 PMID:19054356 | involved in, IEA
- BT2 (BTB and TAZ domain protein 2): acts upstream of or within, IGI with BT3 PMID:19054356 | involved in, IEA
- CBSX4 (Cystathionine beta-synthase (CBS) family protein): involved in, IMP PMID:21533063
- CHR11 (chromatin-remodeling protein 11): acts upstream of or within, IMP PMID:16286646
- CKI1: acts upstream of or within, IMP PMID:20363773
- CSTF77 (Tetratricopeptide repeat (TPR)-like superfamily protein): acts upstream of or within, IMP PMID:19965720
- CTF7 (protein CTF7): acts upstream of or within, IMP PMID:20671110
- DHS (deoxyhypusine synthase): acts upstream of or within, IMP PMID:15634699
- EDA16 (SNF2 domain-containing protein / helicase domain-containing protein / zinc finger protein-like protein): acts upstream of or within, IMP PMID:15634699
- EDA18 (RING/U-box superfamily protein): acts upstream of or within, IMP PMID:15634699
- EDA21 (embryo sac development arrest 21): acts upstream of or within, IMP PMID:15634699
- EDA25 (CCAAT-binding factor): acts upstream of or within, IMP PMID:19734265
- EFS (histone-lysine N-methyltransferase): acts upstream of or within, IMP PMID:19915673
- EMB2771 (E3 ubiquitin ligase): acts upstream of or within, IMP PMID:23206231
- ERL1 (ERECTA-like 1): acts upstream of or within, IGI with ER, ERL2 PMID:17652352 | involved in, IBA
- ERL2 (ERECTA-like 2): acts upstream of or within, IGI with ER, ERL1 PMID:17652352 | involved in, IBA
- FCA (flowering time control protein FCA): acts upstream of or within, IGI with FCA PMID:17916737
- FLP (Duplicated homeodomain-like superfamily protein): acts upstream of or within, IMP PMID:22915737
- FPA (RNA binding protein): acts upstream of or within, IGI with FPA PMID:17916737
- GAF1 (Polymerase/histidinol phosphatase-like protein): acts upstream of or within, IMP PMID:22509260
- GEX1 (gamete expressed protein 1): involved in, IMP PMID:21831199; IBA
- GFA2 (gametophytic factor 2): acts upstream of or within, IMP PMID:9758709
- GlcNAc1pUT1 (N-acetylglucosamine-1-phosphate uridylyltransferase 1): involved in, IMP PMID:25231969; IEA
- GlcNAc1pUT2 (N-acetylglucosamine-1-phosphate uridylyltransferase 2): involved in, IMP PMID:25231969; IEA
- GPT1 (glucose 6-phosphate/phosphate translocator 1): acts upstream of or within, IMP PMID:15722468
- GSO2 (Leucine-rich repeat transmembrane protein kinase): acts upstream of or within, IMP PMID:15634699
- HDA7 (histone deacetylase7): acts upstream of or within, IMP PMID:23878078
- HLL (Ribosomal protein L14p/L23e family protein): involved in, IMP PMID:9636071
- HTH (Glucose-methanol-choline (GMC) oxidoreductase family protein): acts upstream of or within, IMP PMID:15634699
- IMD1 (isopropylmalate dehydrogenase 1): involved in, IMP PMID:20840499
- IMD2 (isopropylmalate dehydrogenase 2): involved in, IMP PMID:20840499
- LIS (WD-40 repeat family protein / small nuclear ribonucleoprotein Prp4p-like protein): acts upstream of or within, IMP PMID:22190635
- MAA3 (P-loop containing nucleoside triphosphate hydrolases superfamily protein): acts upstream of or within, IMP PMID:11003848; IMP PMID:18772186
- MOB1-like (Mob1/phocein family protein): acts upstream of or within, IMP PMID:21641974
- MPS1 (multipolar spindle 1): acts upstream of or within, IMP PMID:19763177
- MYB88 (myb domain protein 88): acts upstream of or within, IMP PMID:22915737
- MYB98 (myb domain protein 98): acts upstream of or within, IMP PMID:16214903
- NEDD1 (Transducin/WD40 repeat-like superfamily protein): acts upstream of or within, IMP PMID:19383896
- NFD1 (Ribosomal protein L21): acts upstream of or within, IMP PMID:16698901
- NOF1 (U3 small nucleolar RNA-associated protein): acts upstream of or within, IMP PMID:20877469
- OFP5 (ovate family protein 5): acts upstream of or within, IMP PMID:18055603
- OVA6 (Class II aaRS and biotin synthetases superfamily protein): acts upstream of or within, IMP PMID:16517761
- PLC2 (phospholipase C 2): acts upstream of or within, IMP PMID:26340337
- PPR2 (Tetratricopeptide repeat (TPR)-like superfamily protein): acts upstream of or within, IMP PMID:21435048
- PRD3 (putative recombination initiation defects 3): acts upstream of or within, IMP PMID:19763177 | involved in, IBA
- PWP2 (periodic tryptophan protein 2): acts upstream of or within, IMP PMID:23382868
- RBR1 (retinoblastoma-related 1): acts upstream of or within, IMP PMID:17172356; IMP PMID:18976913
- RGTB1 (RAB geranylgeranyl transferase beta subunit 1): acts upstream of or within, IMP PMID:32939545
- RH36 (RNA helicase 36): acts upstream of or within, IMP PMID:20378763
- RPT5A (regulatory particle triple-A ATPase 5A): acts upstream of or within, IGI with RPT5B PMID:19223514 | involved in, IEA
- RPT5B (26S proteasome AAA-ATPase subunit RPT5B): acts upstream of or within, IGI with RPT5A PMID:19223514 | involved in, IEA
- SEC22 (Synaptobrevin family protein): acts upstream of or within, IMP PMID:21205036
- SIGE (sigma factor E): involved in, IMP PMID:21123745
- SIZ1 (DNA-binding protein with MIZ/SP-RING zinc finger, PHD-finger and SAP domain-containing protein): acts upstream of or within, IMP PMID:22253727
- SPO11-2 (sporulation 11-2): acts upstream of or within, IMP PMID:17018031
- SWA1 (transducin family protein / WD-40 repeat family protein): acts upstream of or within, IMP PMID:15634699
- UNE5 (thioredoxin family protein): acts upstream of or within, IMP PMID:19050167
- UTR1 (UDP-galactose transporter 1): involved in, IMP PMID:19906043
- UTR3 (UDP-galactose transporter 3): involved in, IMP PMID:19906043
- VDD (VERDANDI): acts upstream of or within, IMP PMID:20581305
- WDR55 (transducin family protein / WD-40 repeat family protein): acts upstream of or within, IMP PMID:22447688
- WYR (inner centromere protein, ARK-binding region protein): acts upstream of or within, IMP PMID:21752930
- XPO1A (exportin 1A): acts upstream of or within, IGI with XPO1B PMID:18791220 | involved in, IEA
- XPO1B (exportin 1B): acts upstream of or within, IGI with XPO1A PMID:18791220 | involved in, IEA
- YAO (Transducin/WD40 repeat-like superfamily protein): acts upstream of or within, IMP PMID:20699009

Further genes annotated to more specific terms (81):
AHP3, SAP, EDA5, ATB' BETA, EDA4, AUG6, AGL61, EDA41, AT5G23405, AT3G06600, IND, SYCO ARATH, AHP5, EDA14, EDA1, TES, WIH1, ATSUV3, TRN2, RHF1A, AT1G76110, EDA7, AT2G17740, EDA32, AGP18,
SBP2, EDA6, UVI4-LIKE, EDA39, SPL8, EDA34, MEE23, RHF2A, NOP10, HIK, NRPC2, AT3G63480, NFD6, EDA2, HMGB6, EDA24, NRPA2, ATB' ALPHA, CPSF73-II, EDA10, EDA36, REM1, WIH2, EDA30, EDA3,
AT4G33620, NFD5, EDA11, NFD4, EDA40, AT4G31620, PFS2, NFD3, AHP2, EDA12, EDA35, EDA8, FU, BLH1, MYB22, NFD2, AT5G57790, BR6OX1, AT4G31615, SYN3, APC2, UVI4, TTN5, MYB100, AT3G49080,
AT1G60460, EDA9, EDA31, HMG, KIWI, AGO9

Identifier: GO:0009553
Synonyms: female gametophyte development
Parent terms: is a gametophyte development
Child terms with annotated genes: megasporogenesis (14); megagametogenesis (79)
